Organism: Homo sapiens
Source: Harmonizome dataset GeneSigDB Published Gene Signatures
Set type: PubMedID
Association: gene-PubMedID associations by PubMedID of publication reporting gene signature
Measurement: association by data aggregation

Genes (65):
- ID1 (inhibitor of DNA binding 1)
- JAKMIP1 (janus kinase and microtubule interacting protein 1)
- MAP3K13 (mitogen-activated protein kinase kinase kinase 13)
- PCDHB2 (protocadherin beta 2)
- CNTNAP2 (contactin associated protein 2)
- GALNS (galactosamine (N-acetyl)-6-sulfatase)
- TTLL7 (tubulin tyrosine ligase like 7)
- CHST10 (carbohydrate sulfotransferase 10)
- IGFBP3 (insulin like growth factor binding protein 3)
- BCL2 (BCL2 apoptosis regulator)
- JAM3 (junctional adhesion molecule 3)
- PAK1 (p21 (RAC1) activated kinase 1)
- ETV1 (ETS variant transcription factor 1)
- SPHK2 (sphingosine kinase 2)
- TRGV9 (T cell receptor gamma variable 9)
- SERAC1 (serine active site containing 1)
- CPS1 (carbamoyl-phosphate synthase 1)
- PART1 (prostate androgen-regulated transcript 1)
- MYBBP1A (MYB binding protein 1a)
- MBNL2 (muscleblind like splicing regulator 2)
- NECTIN2 (nectin cell adhesion molecule 2)
- TSPAN5 (tetraspanin 5)
- MCF2L (MCF.2 cell line derived transforming sequence like)
- PCLO (piccolo presynaptic cytomatrix protein)
- DNAAF9 (dynein axonemal assembly factor 9)
- DNAJC15 (DnaJ heat shock protein family (Hsp40) member C15)
- PCDHB5 (protocadherin beta 5)
- PCDH11Y (protocadherin 11 Y-linked)
- MARCHF1 (membrane associated ring-CH-type finger 1)
- SUSD4 (sushi domain containing 4)
- ZSCAN18 (zinc finger and SCAN domain containing 18)
- CPNE2 (copine 2)
- GBP3 (guanylate binding protein 3)
- MAP1LC3A (microtubule associated protein 1 light chain 3 alpha)
- FAXC (failed axon connections homolog, metaxin like GST domain containing)
- NEFL (neurofilament light chain)
- ZNF555 (zinc finger protein 555)
- OR51E2 (olfactory receptor family 51 subfamily E member 2)
- DTNA (dystrobrevin alpha)
- TWIST1 (twist family bHLH transcription factor 1)
- COL5A2 (collagen type V alpha 2 chain)
- DDO (D-aspartate oxidase)
- ZIK1 (zinc finger protein interacting with K protein 1)
- EPHA7 (EPH receptor A7)
- ZNF77 (zinc finger protein 77)
- TMEM132A (transmembrane protein 132A)
- SCAF4 (SR-related CTD associated factor 4)
- PRMT7 (protein arginine methyltransferase 7)
- NRG3 (neuregulin 3)
- IQSEC1 (IQ motif and Sec7 domain ArfGEF 1)
- ZSCAN5A (zinc finger and SCAN domain containing 5A)
- SLX4IP (SLX4 interacting protein)
- PCDH11X (protocadherin 11 X-linked)
- HELLS (helicase, lymphoid specific)
- NPTXR (neuronal pentraxin receptor)
- DDX60 (DExD/H-box helicase 60)
- PHKA2 (phosphorylase kinase regulatory subunit alpha 2)
- ZSWIM8 (zinc finger SWIM-type containing 8)
- SORBS2 (sorbin and SH3 domain containing 2)
- COPS7B (COP9 signalosome subunit 7B)
- CLSPN (claspin)
- HMBOX1 (homeobox containing 1)
- GRB14 (growth factor receptor bound protein 14)
- PARD3B (par-3 family cell polarity regulator beta)
- ADAM2 (ADAM metallopeptidase domain 2)

Gene set: 16042785-tableS4
Study: PMID:16042785
Link: http://genesigdb.org/genesigdb/signaturedetail.jsp?signatureId=16042785-tableS4
